Transcription factor: ESX1 (ESX homeobox 1)
Species: Homo sapiens
Database: ChEA3 tissue library, other lower GI
Content: genes co-expressed with the factor in samples of this tissue

Co-expressed genes (300):
AC073465.1, AC134915.1, ANHX, ALOX15P2, IGFN1, IGLVIVOR22-1, COL7A1, RP11-22B23.2, ABCC5, CELSR1, ADGRG2, ADCYAP1R1, RCN1, CNN2P3, SNX18P27, CDCA7, RPL23AP20, OR13J1, MSX2, SLC47A1, SMYD2, SEC14L1, RP11-344N17.15, FAM90A20, SFRP4,
RP11-46I8.4, EDAR, PABPC1L, NUP210, LEF1, PCNA, ACCS, AC131056.6, GOLGA6L9, DDX11, PPP2R2C, RCC2, PHC1, ZNF516, PTCH1, OR7E154P, SLC15A2, TAF15, FBXO21, HEXIM1, DCPH1, PASK, LRP4, IQCF6, GREM2,
TIMELESS, STK36, TMEM132C, RP11-1113L8.2, GAGE10, GREB1, RNF144A, AC003973.1, AHSA2P, FUS, WDR77, PSMC1P9, SLC7A1, PLEKHG4B, KHDC3L, SHISA6, RP11-1360M22.2, RCN2, QSOX2, SRSF2, SRRM2, EPPIN-WFDC6, INTS3, ADH5, GDF7,
RP11-66N11.6, CACNA1G, RP11-109E12.4, PGRMC1, EWSR1, AADAT, PCTP, AC079781.5, RP11-666O2.4, SCML1, STX18, BTG3, HNRNPA1, AC078899.4, HOXA11, ENTREP1, HMGN2, PLCG1, RP11-364B14.3, BAG5, CS, PAQR4, HERC2P2, SYNGAP1, HOXA9,
ZNF705G, NXF4, KB-1269D1.8, C9orf152, RP11-143E21.1, FANCI, FAM156A, CDK1, FEN1, ADCY7, RP11-959F10.6, ZNF436, DUT, AC006116.22, ZNF512B, LUC7L, TCAF1, NDUFAF4P2, AC084121.17, RP3-401D24.1, CD24, SLFN11, PREP, SRSF7, KAT2A,
FOXM1, EZH2, SUGP2, NCAPD3, RP11-359P18.1, HNRNPA2B1, FAM234B, SLC39A8, RACGAP1, RBBP7, P2RY14, PRR23D1, NSUN5P1, TFDP1, DPY19L1, GPM6B, GOLGA8A, ZWINT, RP11-451F20.1, STX16, SALL1, KCNK13, RP11-511I11.1, PTK7, SLC35E2B,
RP11-568A7.1, PDIA6, MATCAP1, LMNB1, ANAPC5, SERPINA5, HMGN2P23, ACSL3, RMI1, NEMP1, NASP, SRSF5, BNIP3P15, IQGAP3, GLI1, ARSH, DEFB132, AP000349.1, AP000349.2, ACIN1, ZNF861P, BBS2, ARHGAP33, GABBR1, SRSF6,
SUFU, NCAPG2, PRC1, TMEM184B, GOLGA8B, HNRNPK, NDP, ZNF589, SLFN13, LUC7L2, PKD1L2, HNRNPD, UBE2CP2, TARBP1, PAICS, ATG16L2, RP5-882O7.1, NPIPA1, TRIM22, KPNA2, NREP, ERLIN1, SUDS3, BTNL2, CH17-262O2.2,
UNC5B, RP11-1212A22.4, TBC1D3E, AC009977.1, HERPUD1, MCM2, FAM90A15, VIM, GOLGA2P7, MCIDAS, RP11-53M11.5, DDX42, RPL7L1P8, AC125634.1, SRSF9, HNRNPH2, ARL6IP5, SULF2, ILF3, TBC1D4, SYT2, TKTL2, TTLL3, RASSF2, ZNF266,
OLFM1, ACAD8, VN1R51P, GASK1B, SH3YL1, RP11-242D8.3, AMOT, ZNF740, LMNB2, CCNL2, KLKP1, NISCH, HCFC2P1, RCOR2, TLE1, NUCLEOLIN, CALML6, TYMS, PLPPR4, SUB1P4, LDHB, HPRT1, RP11-439M15.1, SLC71A2, MAGEC3,
WDR6, MLLT6, RP11-809H16.3, HNRNPUL2, TSC22D1, DDX5, CTB-31C7.3, LSM14B, OR52L1, KIF23, MCM3, KB-1042C11.1, TARDBP, INCENP, CDC16, NEK9, HMGN1, SUMO1P2, RFESDP1, SRP9, MAT2A, AC138969.4, FAM111A, AQP7P5, KB-226F1.5,
MTPN, NCAPD2, DDX39B, IGKV2OR2-10, METTL9, CRISPLD1, RP11-339F13.2, UHRF1, ZNF367, NRG2, ZNF83, PNN, RSRP1, MTATP6P16, PARP1, MAP3K12, MCCC1, PSD2, KCTD15, WDR27, ARMCX4, ZNF558, NUP188, SPIN1, GGTA1P
